IgA vasculitis
Rattus norvegicus, Rat Genome Database disease ontology annotations

A hypersensitivity vasculitis that is characterized by purpura (purplish plaques), arthralgia, gastrointestinal upset, and/or glomerulonephritis, and may be related to increased immune response following an infection.

Identifier: DOID:11123
Synonyms: allergic purpura; Anaphylactoid Purpura; autoimmune purpura; Hemorrhagic Vasculitis; Henoch Purpura; Henoch-Schoenlein purpura
Parent terms: is a purpura; is a vascular hemostatic disease; is a hypersensitivity vasculitis
Evidence codes: ISO sequence orthology

Genes annotated directly (17):
- C3 (complement C3): ISO from CTD PMID:1353212
- Ace (angiotensin I converting enzyme): disease progression, ISO PMID:15315169
- Kng1 (kininogen 1): ISO PMID:26098644
- Il5 (interleukin 5): ISO PMID:16787590
- Pon1 (paraoxonase 1): susceptibility, ISO PMID:19967651
- Mefv (MEFV innate immunity regulator, pyrin): ISO PMID:20602240; ISO PMID:22451026 | susceptibility, ISO PMID:25232290
- Il1rn (interleukin 1 receptor antagonist): ISO PMID:9186886
- Agt (angiotensinogen): ISO PMID:16521052 | severity, ISO PMID:20702504
- Igf1 (insulin-like growth factor 1): ISO PMID:20013271
- Kng2 (kininogen 2): ISO PMID:26098644
- Plat (plasminogen activator, tissue type): ISO PMID:9543574
- Hmox1 (heme oxygenase 1): ISO PMID:20013271
- Cd86 (CD86 molecule): treatment, ISO PMID:27030970
- Plau (plasminogen activator, urokinase): ISO from CTD PMID:12671112
- Ccl2 (C-C motif chemokine ligand 2): ISO PMID:25839768 | susceptibility, ISO PMID:26234573
- RT1-Ba (RT1 class II, locus Ba): susceptibility, ISO PMID:11836690
- Il27 (interleukin 27): ISO PMID:33280050
